Compound: quipazine
Species: Homo sapiens
Database: DSigDB
Evidence: ChEMBL activity

Targets (1):
- CYP1A2 (cytochrome P450 family 1 subfamily A member 2): AC50 1258.93 nM; AC50 251.19 nM; AC50 1584.89 nM
